Organism: Homo sapiens
Source: miEAA, miRPathDB GO Biological process mature

microRNAs (21):
- hsa-let-7a-2-3p
- hsa-let-7c-5p
- hsa-let-7g-3p
- hsa-miR-100-5p
- hsa-miR-101-3p
- hsa-miR-126-3p
- hsa-miR-138-5p
- hsa-miR-144-3p
- hsa-miR-153-3p
- hsa-miR-15b-5p
- hsa-miR-193b-3p
- hsa-miR-195-5p
- hsa-miR-199a-3p
- hsa-miR-200a-3p
- hsa-miR-218-5p
- hsa-miR-29a-3p
- hsa-miR-34a-5p
- hsa-miR-449a
- hsa-miR-877-3p
- hsa-miR-92a-3p
- hsa-miR-93-5p

microRNA set: chromatin silencing
